Disease: Ruijs-Aalfs syndrome
Species: Caenorhabditis elegans
Database: Alliance of Genome Resources disease annotations
Description: A syndrome characterized by genomic instability and susceptibility toward early onset hepatocellular carcinoma that has material basis in homozygous or compound heterozygous mutation in SPRTN on 1q42.2.
Identifier: DOID:0111264
Synonyms: progeroid features-hepatocellular carcinoma predisposition syndrome; RJALS
Parent terms: is a autosomal recessive disease; is a syndrome; is a progeria; is a hepatocellular carcinoma; is a Genomic Instability; is a Growth Disorders
Evidence codes: IEA electronic annotation

Associated genes (1):
- dvc-1 (DNA-dependent metalloprotease dvc-1): implicated via orthology, IEA based on SPRTN (Hsa)
